microRNA: cfa-miR-93
Species: Canis lupus familiaris
Database: miRDB v6.0
Method: targets predicted by MirTarget, scored from 50 to 100; a score above 80 is most likely real

Predicted targets, score 80 to 90 (117):
- PTH (parathyroid hormone)
- MAP3K2 (mitogen-activated protein kinase kinase kinase 2)
- NTN4 (netrin 4)
- LZIC (leucine zipper and CTNNBIP1 domain containing)
- SLC40A1 (solute carrier family 40 member 1)
- E2F1 (E2F transcription factor 1)
- HECTD2 (HECT domain E3 ubiquitin protein ligase 2)
- SRCIN1 (SRC kinase signaling inhibitor 1)
- MAP3K14 (mitogen-activated protein kinase kinase kinase 14)
- AAK1 (AP2 associated kinase 1)
- FAM13C (family with sequence similarity 13 member C)
- TRAPPC14 (trafficking protein particle complex subunit 14)
- CAPRIN1 (cell cycle associated protein 1)
- ORMDL3 (ORMDL sphingolipid biosynthesis regulator 3)
- NPAS2 (neuronal PAS domain protein 2)
- RAP2C (RAP2C, member of RAS oncogene family)
- FRMD6 (FERM domain containing 6)
- CCNG2 (cyclin G2)
- RASD1 (ras related dexamethasone induced 1)
- ZFP91 (ZFP91 zinc finger protein, atypical E3 ubiquitin ligase)
- BAHD1 (bromo adjacent homology domain containing 1)
- CNOT6L (CCR4-NOT transcription complex subunit 6 like)
- TMEM138 (transmembrane protein 138)
- FJX1 (four-jointed box kinase 1)
- MAPK1 (mitogen-activated protein kinase 1)
- SCN2B (sodium voltage-gated channel beta subunit 2)
- TAOK3 (TAO kinase 3)
- TUBE1 (tubulin epsilon 1)
- KIF5A (kinesin family member 5A)
- EGLN3 (egl-9 family hypoxia inducible factor 3)
- PDGFRA (platelet derived growth factor receptor alpha)
- PXYLP1 (2-phosphoxylose phosphatase 1)
- FSD1L (fibronectin type III and SPRY domain containing 1 like)
- VLDLR (very low density lipoprotein receptor)
- HYCC2 (hyccin PI4KA lipid kinase complex subunit 2)
- GUCY1A1 (guanylate cyclase 1 soluble subunit alpha 1)
- BTBD10 (BTB domain containing 10)
- CEP97 (centrosomal protein 97)
- MYCT1 (MYC target 1)
- KIAA0513 (KIAA0513)
- TMEM127 (transmembrane protein 127)
- STXBP5 (syntaxin binding protein 5)
- HSPA8 (heat shock protein family A (Hsp70) member 8)
- TRIP10 (thyroid hormone receptor interactor 10)
- OXR1 (oxidation resistance 1)
- UNK (unk zinc finger)
- IRF9 (interferon regulatory factor 9)
- RASL11B (RAS like family 11 member B)
- LYST (lysosomal trafficking regulator)
- SLC33A1 (solute carrier family 33 member 1)
- PHF6 (PHD finger protein 6)
- GNB5 (G protein subunit beta 5)
- SH3PXD2A (SH3 and PX domains 2A)
- MKRN1 (makorin ring finger protein 1)
- NPAT (nuclear protein, coactivator of histone transcription)
- TBC1D12 (TBC1 domain family member 12)
- SSH2 (slingshot protein phosphatase 2)
- SSH1 (slingshot protein phosphatase 1)
- EIF4A2 (eukaryotic translation initiation factor 4A2)
- AFG2B (AFG2 AAA ATPase homolog B)
- USP3 (ubiquitin specific peptidase 3)
- RAB11FIP5 (RAB11 family interacting protein 5)
- PXK (PX domain containing serine/threonine kinase like)
- NBEAL1 (neurobeachin like 1)
- TNKS2 (tankyrase 2)
- GNS (glucosamine (N-acetyl)-6-sulfatase)
- TBC1D20 (TBC1 domain family member 20)
- DNAJC27 (DnaJ heat shock protein family (Hsp40) member C27)
- LIMA1 (LIM domain and actin binding 1)
- LASP1 (LIM and SH3 protein 1)
- FEM1B (fem-1 homolog B)
- TGFB1I1 (transforming growth factor beta 1 induced transcript 1)
- SLC16A6 (solute carrier family 16 member 6)
- PAK5 (p21 (RAC1) activated kinase 5)
- LOC479185 (zinc finger protein 25)
- ARID4B (AT-rich interaction domain 4B)
- ATG16L1 (autophagy related 16 like 1)
- TMCC3 (transmembrane and coiled-coil domain family 3)
- CLOCK (clock circadian regulator)
- MOSPD2 (motile sperm domain containing 2)
- NEDD4L (NEDD4 like E3 ubiquitin protein ligase)
- CAMSAP2 (calmodulin regulated spectrin associated protein family member 2)
- HAUS8 (HAUS augmin like complex subunit 8)
- MFAP3L (microfibril associated protein 3 like)
- STK11 (serine/threonine kinase 11)
- FANCL (FA complementation group L)
- GRM5 (glutamate metabotropic receptor 5)
- DERL2 (derlin 2)
- TSG101 (tumor susceptibility 101)
- PPP1R21 (protein phosphatase 1 regulatory subunit 21)
- STRIP2 (striatin interacting protein 2)
- P2RX4 (purinergic receptor P2X 4)
- ANKIB1 (ankyrin repeat and IBR domain containing 1)
- CRY2 (cryptochrome circadian regulator 2)
- ZNF827 (zinc finger protein 827)
- RRM2 (ribonucleotide reductase regulatory subunit M2)
- MTX3 (metaxin 3)
- IQSEC2 (IQ motif and Sec7 domain ArfGEF 2)
- TMEM50B (transmembrane protein 50B)
- CC2D1A (coiled-coil and C2 domain containing 1A)
- ZNF367 (zinc finger protein 367)
- KIAA1191 (KIAA1191)
- ZBTB18 (zinc finger and BTB domain containing 18)
- ABCD2 (ATP binding cassette subfamily D member 2)
- SLC25A23 (solute carrier family 25 member 23)
- RAB5B (RAB5B, member RAS oncogene family)
- SPTY2D1 (SPT2 chromatin protein domain containing 1)
- UEVLD (UEV and lactate/malate dehyrogenase domains)
- PRRG1 (proline rich and Gla domain 1)
- REV3L (REV3 like, DNA directed polymerase zeta catalytic subunit)
- FGD5 (FYVE, RhoGEF and PH domain containing 5)
- LPGAT1 (lysophosphatidylglycerol acyltransferase 1)
- PBX3 (PBX homeobox 3)
- ZBTB4 (zinc finger and BTB domain containing 4)
- FAM117B (family with sequence similarity 117 member B)
- FAT4 (FAT atypical cadherin 4)
- ATXN1L (ataxin 1 like)

Predicted targets, score 90 to 100 (67):
ABCA1, ABHD5, ANO6, AP2B1, ARHGAP12, ARMC8, BMP2K, BRMS1L, BTG3, C34H3orf70, CAMTA1, CCSER2, CEP120, CERCAM, CHRM2, CNOT7, COX7A2L, DDHD1, DDHD2, DENND10, EFCAB14, ENPP5, FBXL5, FGD4, GPR137C,
HS3ST5, ITGB8, ITPRIPL2, KCNB1, KCNK10, KLHL28, KMT2B, LAMA3, MAPRE3, MASTL, MIMS1, MYT1L, NAGK, NFAT5, NKIRAS1, PLXDC2, PTHLH, PTPN4, PURA, REST, RNF128, RUFY2, SACS, SAR1B, SEMA7A,
SLC17A7, SLC24A2, SLC46A3, ST6GALNAC3, STK17B, TCEAL7, TGFBR2, TRIP11, TXNIP, UBXN2A, URI1, VANGL1, ZFYVE26, ZFYVE9, ZNF148, ZNF512B, ZNF800

Transcript models since retired from RefSeq, score 80 or more (271):
XM_003432618, XM_003434130, XM_003638770, XM_003639578, XM_005615368, XM_005615369, XM_005615370, XM_005615498, XM_005615907, XM_005617187, XM_005617188, XM_005617189, XM_005617190, XM_005617191, XM_005617273, XM_005617274, XM_005617469, XM_005617917, XM_005618263, XM_005618564, XM_005618773, XM_005619519, XM_005619520, XM_005619521, XM_005619522,
XM_005619523, XM_005619524, XM_005619679, XM_005619930, XM_005620032, XM_005620033, XM_005620034, XM_005620155, XM_005620305, XM_005620767, XM_005620768, XM_005620894, XM_005621228, XM_005621231, XM_005622270, XM_005622271, XM_005622987, XM_005623003, XM_005623005, XM_005623360, XM_005623386, XM_005623396, XM_005623708, XM_005623725, XM_005623727,
XM_005623728, XM_005623743, XM_005623958, XM_005624365, XM_005626005, XM_005626447, XM_005626448, XM_005626449, XM_005626866, XM_005627415, XM_005627705, XM_005627706, XM_005627724, XM_005627767, XM_005628505, XM_005628506, XM_005628606, XM_005628839, XM_005628841, XM_005628842, XM_005628857, XM_005629230, XM_005630085, XM_005630088, XM_005630235,
XM_005630389, XM_005630391, XM_005630415, XM_005631051, XM_005631052, XM_005631669, XM_005631709, XM_005631906, XM_005632117, XM_005632803, XM_005633380, XM_005633470, XM_005633474, XM_005633475, XM_005633736, XM_005633743, XM_005634516, XM_005634657, XM_005634799, XM_005634968, XM_005635321, XM_005635322, XM_005635768, XM_005636080, XM_005636681,
XM_005636994, XM_005637005, XM_005637883, XM_005638154, XM_005638243, XM_005638250, XM_005638474, XM_005638498, XM_005638771, XM_005639587, XM_005639739, XM_005639740, XM_005639741, XM_005639743, XM_005639745, XM_005639984, XM_005639985, XM_005640714, XM_005641817, XM_005641897, XM_005642175, XM_014106672, XM_014106673, XM_014106674, XM_014106690,
XM_014107177, XM_014107178, XM_014107392, XM_014107895, XM_014108020, XM_014108247, XM_014108248, XM_014108249, XM_014108250, XM_014108291, XM_014108580, XM_014108878, XM_014108879, XM_014108880, XM_014108881, XM_014108912, XM_014108913, XM_014108931, XM_014108932, XM_014108933, XM_014108934, XM_014108935, XM_014108936, XM_014108939, XM_014108971,
XM_014109014, XM_014109029, XM_014109378, XM_014109586, XM_014109587, XM_014109588, XM_014109589, XM_014110079, XM_014110334, XM_014110910, XM_014111039, XM_014111041, XM_014111042, XM_014111706, XM_014111747, XM_014111748, XM_014111758, XM_014111820, XM_014112433, XM_014112716, XM_014112817, XM_014112848, XM_014112849, XM_014112932, XM_014112933,
XM_014112934, XM_014113121, XM_014113122, XM_014113199, XM_014113891, XM_014113893, XM_014113895, XM_014113922, XM_014114012, XM_014114355, XM_014114893, XM_014115049, XM_014115504, XM_014115519, XM_014115764, XM_014115888, XM_014115889, XM_014115890, XM_014115892, XM_014115895, XM_014116189, XM_014116190, XM_014116191, XM_014116192, XM_014116432,
XM_014116543, XM_014116747, XM_014117018, XM_014117464, XM_014117898, XM_014118217, XM_014118218, XM_014118227, XM_014118228, XM_014118487, XM_014118510, XM_014118593, XM_014118809, XM_014118810, XM_014118812, XM_014118822, XM_014118936, XM_014119017, XM_014119018, XM_014119019, XM_014119231, XM_014119401, XM_014119510, XM_014119521, XM_014119887,
XM_014119888, XM_014119990, XM_014120355, XM_014120356, XM_014120357, XM_014120358, XM_014120359, XM_014120360, XM_014120361, XM_014120390, XM_014120391, XM_014120925, XM_014121411, XM_014121426, XM_014121919, XM_014121920, XM_014122746, XM_014122747, XM_534452, XM_534635, XM_535503, XM_536035, XM_536337, XM_536493, XM_537442,
XM_538557, XM_539089, XM_539153, XM_539937, XM_540336, XM_541002, XM_544163, XM_544899, XM_544974, XM_545140, XM_545172, XM_545212, XM_545547, XM_547497, XM_844064, XM_844926, XM_844953, XM_845560, XM_850141, XM_852168, XM_853001
